# Plasmacytoid dendritic cell, Kidney

Organism: Homo sapiens
Source: CellMarker 2.0
Tissue: Kidney
Condition: normal

Marker genes (4):
- CLEC4C (C-type lectin domain family 4 member C): experiment (PMID 30093597)
- NRP1 (neuropilin 1): experiment (PMID 30093597)
- JCHAIN (joining chain of multimeric IgA and IgM): experiment (PMID 30093597)
- CXCR3 (C-X-C motif chemokine receptor 3): experiment (PMID 30093597)

Cell Ontology: CL:0000784
Papers: Single-cell transcriptomes from human kidneys reveal the cellular identity of renal tumors. Science (New York, N.Y.) 2018 (PMID 30093597)
